# Neurogenic Inflammation

Organism: Homo sapiens
Source: Harmonizome dataset CTD Gene-Disease Associations
Set type: disease
Association: gene-disease associations by manual literature curation
Measurement: association by literature curation

Genes (154):
TACR1, TAC1, POMC, MCAM, APP, CALCA, TNF, AMN, PNOC, CIRBP, PTGS2, NGF, FAS, IFNG, NOS2, MAPK3, MAPK1, FOS, TLR4, NOS3, TRPV1, IL4, MMP2, CXCL2, ICAM1,
CFL1, IL6, MMP9, CSF2, GAP43, NFKBIA, BDNF, CREB1, EGFR, OCLN, IL1B, PRDX6, LDLR, TNFRSF1A, GRIN2B, INHBA, CCL22, MMP1, CAT, MIF, HSPA5, APOE, BAX, VCAM1, AKT1,
DUSP1, RAC1, CYBB, TNFSF10, IL1A, IRS1, CCL2, CXCL8, MAPK9, CCL3, BCL2, SELE, TGFB1, GPAM, IKBKB, MMP13, FABP4, CLDN1, MAPK8, PLAU, LEP, TPI1, NFKB1, TIMP1, CEBPA,
MT2A, KLF4, SOD1, CRP, IL10, MAP2K1, EIF2AK3, COL1A1, CASP3, BGLAP, PLAT, STAT1, CEBPB, SREBF1, EGR1, STAT3, MDM2, IL2, GRIN1, OGG1, TH, FASN, HSPA1A, RELA, DFFA,
CXCL10, PTK2, ADAM17, TGFA, CHUK, PRDX1, PPARA, ANXA1, ACACB, MIR146A, FN1, MAPK14, MAOA, VEGFA, JUN, MUC5AC, GSR, SOD2, PARP1, CHAT, FKBP4, ERRFI1, CPT1A, GPT, CD14,
TIMP2, FABP6, GSK3B, CTNNB1, SQSTM1, CYP1A1, AIFM1, SPP1, PRKCD, IL11, GFAP, GSTP1, NOS1, CASP9, CDKN1B, CDKN1A, CAMK2A, NR3C1, PRKAA1, CX3CL1, HSPD1, JAK1, MTOR, PRKCA, SRC,
SLC11A2, ENTPD1, GSTT1, NFE2L2

Link: http://ctdbase.org/detail.go?type=disease&acc=MESH:D020078
